# peptidyl-tyrosine autophosphorylation (GO:0038083)

Organism: Caenorhabditis elegans
Source: WormEnrichr library GO Biological Process 2018
Set type: genes annotated to a Gene Ontology biological process

Genes (43):
- ark-1 (Ack-related non-receptor tyrosine kinase)
- kin-5 (Tyrosine-protein kinase)
- csk-1 (Serine-threonine/tyrosine-protein kinase catalytic domain-containing protein;Tyrosine-protein kinase csk-1)
- kin-26 (Tyrosine-protein kinase)
- nipi-4 (Protein nipi-4)
- C35E7.10 (Tyrosine-protein kinase)
- T25B9.5 (Tyrosine-protein kinase)
- C25A8.5 (Tyrosine-protein kinase)
- kin-14 (Tyrosine-protein kinase)
- ZK622.1 (Tyrosine-protein kinase)
- frk-1 (Fer-related kinase 1)
- F57B9.8 (Tyrosine-protein kinase)
- F22B3.8 (Tyrosine-protein kinase)
- kin-32 (Inactive tyrosine-protein kinase kin-32)
- Y52D5A.2 (Tyrosine-protein kinase)
- rol-3 (Protein roller-3)
- C18H7.4 (Tyrosine-protein kinase)
- Y38H6C.20 (Protein kinase domain-containing protein)
- kin-21 (Tyrosine-protein kinase)
- F23C8.7 (Tyrosine-protein kinase)
- svh-2 (Tyrosine-protein kinase receptor svh-2)
- Y116A8C.24 (Tyrosine-protein kinase)
- ZC581.7 (Tyrosine-protein kinase)
- K09B11.5 (Tyrosine-protein kinase)
- Y43C5B.2 (Tyrosine-protein kinase)
- R05H5.4 (Tyrosine-protein kinase)
- kin-24 (Tyrosine-protein kinase)
- trk-1 (Protein kinase domain-containing protein)
- abl-1 (F-actin binding domain-containing protein;Tyrosine-protein kinase;Tyrosine-protein kinase abl-1)
- F59A3.8 (Tyrosine-protein kinase)
- W01B6.5 (Tyrosine-protein kinase)
- spe-8 (Spermatocyte protein spe-8)
- src-2 (Tyrosine protein-kinase src-2)
- T21G5.1 (Tyrosine-protein kinase)
- T25B9.4 (Tyrosine-protein kinase)
- C55C3.4 (Tyrosine-protein kinase)
- src-1 (Tyrosine protein-kinase src-1)
- kin-6 (pseudo)
- Y69E1A.3 (Tyrosine-protein kinase)
- Y47G6A.5 (Tyrosine-protein kinase)
- R11E3.1 (Tyrosine-protein kinase)
- T06C10.3 (Tyrosine-protein kinase)
- F26E4.5 (Tyrosine-protein kinase)
